Set: Antigen Presentation: Folding, Assembly, Peptide Loading Of Class I MHC R-HSA-983170
Species: Homo sapiens
Database: Enrichr library Reactome 2022
Set type: genes taking part in a curated pathway
Resource: https://reactome.org/download-data

Genes (28):
ATG14, B2M, BECN1, CALR, CANX, ERAP1, ERAP2, HLA-A, HLA-B, HLA-C, HLA-E, HLA-F, HLA-G, HSPA5, PDIA3, PIK3C3, PIK3R4, SAR1B, SEC13, SEC14L2, SEC14L3, SEC23A, SEC24A, SEC24B, SEC24C,
SEC24D, SEC31A, TAPBP
